Organism: Drosophila melanogaster
Source: FlyBase phenotype annotations (phenotypic class, or the anatomical structure affected)

Genes whose perturbation gives this phenotype (5):
- CadN (Cadherin-N): CadN<Δ14> (adult stage, somatic clone) PMID:23352166
- erm (earmuff): erm<1> (P-stage, somatic clone) PMID:33766917; erm<1> (adult stage, somatic clone) PMID:33766917
- Liprin-alpha (Liprin-alpha): Liprin-α<oos> (adult stage) PMID:34003117
- loaf (lost and found): loaf<MI00316-GFSTF.1> (adult stage, somatic clone) PMID:34003117; loaf<Δ20> (adult stage, somatic clone) PMID:34003117; loaf<Δ33> (adult stage, somatic clone) PMID:34003117
- Lrrk (Leucine-rich repeat kinase): Lrrk<e03680> (adult stage) PMID:34030727

Further genes annotated to more specific terms (4):
PlexA, Sema1a, seq, vvl

Phenotype: outer medulla
Layers 1-6 of the medulla.
Identifier: FBbt:00003749
Parent terms: is a medulla layer; part of plexiform medulla
Child terms with annotated genes: medulla layer M1 (1); medulla layer M2 (3); medulla layer M3 (5); medulla layer M5 (3); medulla layer M6 (4)
